Relations of Homo sapiens CD48 in curated interaction databases, through Pathway Commons

CD48 interacts with ADAM21 (BioGRID) [PMID 33961781]; BRIX1 (BioGRID/HPRD) [PMID 16169070]; CD2 (BioGRID/HPRD) [PMID 12356317]; CD244 (IntAct/HPRD) [PMID 11163399, 15153464, 16002700, 18296487]; CD247 (HPRD) [PMID 16049493]; CLSTN1 (BioGRID) [PMID 33961781]; CTHRC1 (BioGRID) [PMID 33961781]; EEF1D (IntAct/BioGRID/HPRD) [PMID 16169070]; FBXO2 (BioGRID) [PMID 33961781]; FYN (HPRD) [PMID 8104794]; GNAI3 (HPRD) [PMID 8650218]; GPR107 (BioGRID) [PMID 33961781]; HSPA5 (BioGRID) [PMID 33961781]; IGF1R (BioGRID) [PMID 33961781]; IL18R1 (HPRD) [PMID 15760905]; IL18RAP (HPRD) [PMID 15760905]; LAMB1 (BioGRID) [PMID 33961781]; LAMB2 (BioGRID) [PMID 33961781]; LAMC1 (BioGRID) [PMID 33961781]; LCK (BioGRID/HPRD) [PMID 12007789]; MISP (BioGRID) [PMID 33961781]; OS9 (BioGRID) [PMID 33961781]; PCDH1 (BioGRID) [PMID 33961781]; POTEF (BioGRID) [PMID 33961781]; PRAP1 (IntAct/BioGRID) [PMID 26186194, 28514442, 33961781].
CD48 interacts with PTPRK (BioGRID) [PMID 33961781]; SEL1L (BioGRID) [PMID 33961781]; SKP1 (BioGRID) [PMID 33961781]; SQSTM1 (BioGRID) [PMID 26043024]; TRIM7 (BioGRID) [PMID 33961781]; TRMT44 (BioGRID) [PMID 33961781]; TUBA1A (BioGRID) [PMID 33961781]; TUBA1C (BioGRID) [PMID 33961781]; TUBA4A (BioGRID) [PMID 33961781]; TUBB (BioGRID) [PMID 33961781]; TUBB4A (BioGRID) [PMID 33961781]; TUBB8 (BioGRID) [PMID 33961781]; ZNG1C (BioGRID) [PMID 33961781].